phosphoribosylaminoimidazole carboxylase activity
Schizosaccharomyces pombe, Gene Ontology annotations

Catalysis of the reaction: 5-amino-1-(5-phospho-D-ribosyl)imidazole-4-carboxylate + 2 H+ = 5-amino-1-(5-phospho-D-ribosyl)imidazole + CO2.

Identifier: GO:0004638
Parent terms: is a carboxy-lyase activity
Aspect: molecular function
Evidence codes: IBA biological aspect of ancestor; IEA electronic annotation

Genes annotated directly (1):
- ade6 (phosphoribosylaminoimidazole carboxylase Ade6): enables, IEA; IBA
